HeadandNeck_Jarvinen06_739genes
Homo sapiens, GeneSigDB

Supplementary Table 2. Statistically identified genes  whose expression was increased due to copy number gains in the cell lines. * For genes without LocusLink ID  Agilent's Probe Name is provided

Tissue: Head and Neck Cancer
Study organism: Human
Platform: Agilent_Human1A
Source paper: PMID 16715129, SuppTable21

Genes (703):
ABCC5, ABCD4, ABL2, AC008810.1, AC078802.1, ACBD6, ACIN1, ACOX1, ACTL6A, ACTR5, ACVR1B, ADAM15, ADAM9, ADCY10, ADGRG1, ADORA2A, AGPAT2, AIF1L, AIFM1, AIM2, AJUBA, AL928654.7, ALDH6A1, ALG9, ANKRD10,
ANP32E, AOPEP, AP1G2, AP3S2, AP4S1, AP5S1, APH1A, APOBEC1, APPBP2, APTX, AQP3, AQR, ARHGAP42, ARHGDIA, ARHGEF5, ARHGEF9, ARID1A, ARMC10, ARPC1B, ARPC5, ASB7, ASH2L, ASPHD2, ASZ1, ATF2,
ATF6, ATP1A2, ATP2A3, ATP5MF, ATP5MF-PTCD1, ATP5MJ, ATP6V0E1, ATP6V1C1, ATP6V1G1, ATP6V1H, ATR, AUH, B3GNT1, BAG4, BAHD1, BAIAP2, BBLN, BCAS1, BCHE, BCL2L14, BCL6, BDH1, BDKRB2, BLVRA, BLZF1,
BNIP1, BNIP2, BORA, BORCS5, BRD3, BRD9, BRF2, C11orf68, C14orf119, C1orf35, C1orf54, C2CD3, C5, CACFD1, CACNA1A, CANT1, CASR, CCDC15, CCDC77, CCL17, CCN5, CCNDBP1, CCNL1, CCT5, CD160,
CD200R1, CD276, CD48, CD5, CD86, CDC14B, CDC25B, CDH16, CDH6, CDK5RAP1, CDR2, CELF3, CELF4, CEP19, CEP350, CES2, CFAP20, CGN, CHAC1, CHMP5, CHST12, CILP, CIZ1, CKS2, CLDND1,
CLEC2B, CLEC7A, CLK2, CLMN, CLN5, CLPX, CMTM3, CNTRL, COA1, COG1, COL27A1, COL4A1, COL4A6, COLEC10, COPS5, COPS6, COQ4, CPA3, CPA6, CPLANE1, CPOX, CPSF4, CPSF6, CRAT, CREB3L4,
CRKL, CRP, CRYGD, CSNK2A1, CSTA, CTDNEP1, CTDSPL2, CTSK, CTSL, CTSV, CTSW, CUL4A, CYB5B, CYB5D2, CYP3A7, DBF4, DCAF6, DCXR, DDX31, DERL1, DIDO1, DIS3, DNAAF5, DNAJA2, DNAJB8,
DNAJC17, DNAJC2, DNAJC21, DNASE2, DRC8, DUS1L, DUSP16, DVL3, DYNC1I2, DYNC2H1, DYRK2, DYRK3, DZIP3, EAF2, EDDM3A, EDEM2, EFHC1, EFNA4, EIF3B, ENG, ENO3, ENTPD2, EP400, EPPIN, EPS8,
ERCC3, ESR1, ETV6, EXOC7, FADD, FAM120A, FAM220A, FAM3B, FARSA, FBXL8, FBXO4, FBXW9, FCN2, FCRL1, FCRLA, FES, FETUB, FIBP, FIGNL1, FLT3, FNTA, FOCAD, FRRS1L, FRS2, FSAF1,
FXN, GAA, GABPB2, GADD45GIP1, GALNT16, GALNT2, GAN, GCH1, GET3, GGA2, GGA3, GID8, GIMAP5, GINS4, GLIS2, GMFB, GNPAT, GOLGA1, GOLGA7, GOLGB1, GPATCH2L, GPR137B, GRB2, GRM1, GSS,
GTF2A2, GTF3C4, GTF3C5, GTPBP8, GTSF1, GUCD1, GUCY2C, GYG1, GZMH, HAUS2, HAUS4, HCFC1R1, HCN4, HDC, HDGF, HGS, HLX, HMGN3, HOMEZ, HOXD1, HPS3, HRK, HSPA12B, HYCC1, IARS1,
ICA1L, ICE2, IFI16, IL13RA1, IL24, INO80, INPP5F, IQGAP1, ISG20, ITCH, ITGAV, IVD, JAK2, JMJD6, KAT6A, KB-1995A5.13, KBTBD2, KCMF1, KCNJ10, KCNJ8, KCNK1, KDM5A, KHDC4, KIAA0753, KIF5A,
KIRREL1, KLF11, KLHL20, KLHL24, KLHL7, KLRC4, KLRD1, KNSTRN, KPNA4, KYAT1, LAMP1, LCMT1, LCMT2, LGALS3BP, LHX6, LIAS, LINS1, LIPH, LLGL2, LLPH, LONP2, LPAR1, LPGAT1, LPP, LRRC61,
LRRC8A, LSM1, LYAR, MAF1, MALSU1, MAP4K4, MATN4, MCCC1, MCM7, MCMBP, MCTP2, MDM2, MED6, MEF2D, MEIS2, MELK, MFGE8, MFSD11, MGAM, MID2, MINDY1, MKKS, MKRN2, MLF1, MME,
MORN1, MPI, MRGBP, MRM2, MRPL32, MRPL48, MRPL58, MRPS14, MRPS2, MRPS28, MRPS7, MSANTD2, MSL2, MSLN, MSTO1, MTARC2, MTF2, MTHFSD, MTNAP1, MTX2, MYCBP2, MYL11, MYO7B, NADSYN1, NAV1,
NCBP2, NCEH1, NDUFA8, NDUFB5, NDUFS6, NECTIN4, NEDD4, NEK11, NFASC, NFIB, NFS1, NGDN, NINJ1, NIP7, NKAPD1, NOAZFP, NOB1, NOTCH1, NPL, NPLOC4, NPTX2, NSUN2, NT5C, NUCKS1, NUDCD3,
NUMA1, NUP107, NUP133, NUP155, NUP85, NVL, ODF2, ORC6, OSTF1, OXLD1, P2RY13, PABPN1, PAEP, PAFAH1B1, PAIP1, PAQR6, PARP4, PBX1, PBXIP1, PCCA, PCDH7, PCID2, PCLO, PCNP, PCSK2,
PCYT2, PDCD6, PDCL, PDYN, PEX11A, PEX5, PFKFB2, PGA5, PGLYRP4, PHC3, PHF23, PHIP, PICALM, PIK3R4, PIP4P1, PIP5K1B, PLA2G2A, PLAT, PLCH1, PLCH2, PLEKHG3, PLEKHO1, PLGRKT, PLOD3, PLPP7,
PLSCR3, PLXNA2, PMF1, PML, PMPCA, PMPCB, POGZ, POLB, POLG, POLR2J2, POLR2M, POP7, PPCDC, PPFIA1, PPIP5K1, PPM1D, PPM1E, PPP1R13B, PPP1R14D, PPP1R17, PPP1R26, PPP6C, PRDM12, PRKAB2, PRPSAP1,
PRRC2B, PRSS3, PRSS54, PRSS8, PRUNE1, PSAP, PSAT1, PSCA, PSEN2, PSMC2, PSPC1, PSTPIP1, PTPN14, PUM3, PURB, PXMP4, PXYLP1, PYROXD1, RAB21, RAB3GAP2, RAB6A, RAB7A, RABGEF1, RABL6, RAC1,
RAD23A, RAD51, RAD54B, RAI14, RALGDS, RBBP8, RBM14, RBM18, RBM4B, RC3H2, RCAN3, RCE1, RECQL, RGS20, RIT1, RNASE3, RNASE6, RNF170, ROGDI, RPA1, RPA3, RPL15, RPL22, RRBP1, RXRA,
RYK, SAXO6, SBDS, SCAMP2, SCAMP5, SCNN1A, SDHD, SDS, SEC61A1, SEL1L, SEM1, SEMA4B, SEMA5B, SENP2, SEPTIN10, SFRP1, SFSWAP, SFT2D3, SGSH, SH3GL3, SIAE, SIRPA, SIX1, SLAMF1, SLC12A9,
SLC15A2, SLC16A3, SLC20A2, SLC25A14, SLC25A36, SLC26A3, SLC28A1, SLC2A4RG, SLC35D2, SLC37A2, SLC38A10, SLC48A1, SLC9D1, SLCO1A2, SLCO1B1, SLCO1B3, SLCO4A1, SLU7, SMG7, SMIM19, SMU1, SNAPC5, SNX27, SPAG4, SPAG9,
SPATA7, SPG11, SPIN2A, SPINK13, SPTB, SPTBN2, SPTLC1, SRD5A1, SRGAP1, SRP14, SRR, SRSF5, ST6GALNAC6, STARD3NL, STRA13, STRN3, STX10, STX16, STX4, STX5, STXBP1, SUN1, SURF1, SWT1, SYK,
SYNJ2BP, SYT11, TACC1, TAF5L, TAF6, TANGO2, TBC1D15, TBC1D23, TBX19, TCEA1, TFIP11, THAP1, THOC6, TIMM17A, TIMP2, TIPARP, TIPE2, TJP2, TK1, TM4SF1, TMEM116, TMEM141, TMEM231, TMEM41A, TMEM87A,
TNFRSF11B, TNFRSF14, TNK2, TNPO2, TOP2B, TOPBP1, TOPORS, TP53, TRA2A, TRIP13, TRIR, TRMT1, TRMT10C, TRPC1, TRRAP, TRUB2, TSC1, TSC22D2, TSPAN3, TTLL5, TTPAL, TWIST2, TYW1, U2SURP, UBE2A,
UBE2C, UBE2K, UBE2Q1, UBL7, UBN1, UBR1, UCP3, UGCG, UGDH, ULK3, UNC93B1, UPB1, UQCRC2, URM1, USP8, VCF1, VIPAS39, VOPP1, VPS41, VPS45, VPS4A, VRTN, WDR33, WDR83, WDR83OS,
XCL1, XRN1, YBX3, YEATS2, YEATS4, YWHAE, YY1AP1, ZBTB1, ZBTB25, ZBTB43, ZBTB7B, ZFC3H1, ZKSCAN5, ZNF106, ZNF136, ZNF146, ZNF213, ZNF281, ZNF394, ZNF410, ZNF442, ZNF563, ZNF564, ZNF627, ZNF799,
ZNF823, ZSCAN10, ZWILCH
